# Dengue virus 3 membrane glycoprotein precursor M (gene: flavivirus polyprotein)

Organism: Homo sapiens
Source: Enrichr library Virus-Host PPI P-HIPSTer 2020
Set type: human proteins that interact, or are predicted to interact, with a virus or viral protein
Resource: http://phipster.org/

Genes (35):
- APP (amyloid beta precursor protein)
- ATM (ATM serine/threonine kinase)
- B2M (beta-2-microglobulin)
- BAG3 (BAG cochaperone 3)
- BAIAP2 (BAR/IMD domain containing adaptor protein 2)
- BRCA1 (BRCA1 DNA repair associated)
- CTNNB1 (catenin beta 1)
- EP300 (EP300 lysine acetyltransferase)
- FN1 (fibronectin 1)
- GRB2 (growth factor receptor bound protein 2)
- H2AC20 (H2A clustered histone 20)
- H2AC7 (H2A clustered histone 7)
- H2AX (H2A.X variant histone)
- H4C1 (H4 clustered histone 1)
- HSPA4 (heat shock protein family A (Hsp70) member 4)
- HSPA5 (heat shock protein family A (Hsp70) member 5)
- HSPA8 (heat shock protein family A (Hsp70) member 8)
- NPM1 (nucleophosmin 1)
- PKN2 (protein kinase N2)
- RAD23B (RAD23 nucleotide excision repair protein B)
- SFN (stratifin)
- SRC (SRC proto-oncogene, non-receptor tyrosine kinase)
- STAT1 (signal transducer and activator of transcription 1)
- STAT2 (signal transducer and activator of transcription 2)
- STAT3 (signal transducer and activator of transcription 3)
- STX3 (syntaxin 3)
- STX4 (syntaxin 4)
- TLN1 (talin 1)
- YWHAB (tyrosine 3-monooxygenase/tryptophan 5-monooxygenase activation protein beta)
- YWHAE (tyrosine 3-monooxygenase/tryptophan 5-monooxygenase activation protein epsilon)
- YWHAG (tyrosine 3-monooxygenase/tryptophan 5-monooxygenase activation protein gamma)
- YWHAH (tyrosine 3-monooxygenase/tryptophan 5-monooxygenase activation protein eta)
- YWHAQ (tyrosine 3-monooxygenase/tryptophan 5-monooxygenase activation protein theta)
- YWHAZ (tyrosine 3-monooxygenase/tryptophan 5-monooxygenase activation protein zeta)
- ZSCAN10 (zinc finger and SCAN domain containing 10)
